Aneuploidy
Homo sapiens, Harmonizome dataset CTD Gene-Disease Associations

chromosome count is not an exact multiple of the haploid number (Mammalian Phenotype Ontology, MP_0004024)

Link: http://ctdbase.org/detail.go?type=disease&acc=MESH:D000782
Set type: disease
Association: gene-disease associations by manual literature curation
Measurement: association by literature curation

Genes (703):
TLX1, KIF11, MYC, HSP90AB1, SPARC, UGT1A7, CYP1B1, CCNG1, INSIG1, UGCG, ANXA8, SELENBP1, COMT, CCND1, KRT4, CDKN2A, BRCA2, BMP5, PIM1, ANXA3, UGT1A3, THRSP, CKB, UGT1A8, MDM2,
MCM2, FDPS, HSPA1A, PZP, IDI1, PTTG1, DNAJB1, TSC22D1, PLAA, BAAT, GLS2, SDCBP, FDFT1, BBOX1, RAPGEF4, HSD17B11, G6PC1, PDGFA, NET1, LGALS3, ATF3, SRSF5, HSPH1, OGG1, GLUL,
UGT1A1, ID3, GNRHR, BGN, GADD45B, ACSL1, HPRT1, USP18, CROT, SMC4, IHH, CCN1, TARS2, SRXN1, SRSF2, ANXA1, FKBP11, ADK, ME1, IER2, CPS1, FAT1, CASP7, NDRG1, ALPL,
PRIM1, PTPRF, ERCC2, GADD45A, PRSS23, FMO5, MAPKAPK2, EBP, ADPRS, NLE1, CNTFR, MGMT, HMGCS1, AR, ATF4, NHERF1, KRT17, ID4, CYP1A1, LEPROT, ADH6, VCAM1, NR5A2, ARRDC3, IGF1R,
FABP4, CTSD, IKBKG, NFIB, PHLDA3, PPIA, CXCL12, SDC2, MGAT3, JUN, GCLC, ABCC4, TYMS, TCEA1, MCM7, MT1A, PRC1, IL1A, MT2A, GLRX, PTGS2, PROC, HEG1, UBC, MPP1,
GSTA3, GSTT1, S100A10, SULT1E1, HERPUD1, FEM1B, HSD17B2, RPS21, UGDH, MYH2, CD9, GJB2, TMPO, CD36, SERPINC1, ANKRD17, GDF15, MUC2, PTEN, HSF2, TGFBI, NR1D1, CYP1A2, EGFR, GJA1,
STAT1, BIRC6, ADAMTS2, CLU, GJB1, CDKN1A, DNMT3A, PER2, RBP1, IDH1, CELSR1, EEA1, PDCD4, BAG3, MSH2, MCM5, RPL35A, SEPTIN9, DNAJA1, ABCG5, DDC, CYP7B1, SLC11A2, ALG2, PHB1,
RPRM, CLIC5, ARL3, PHB2, UGT2B7, HSF1, CDC25B, PLEKHO1, PLK2, SLC38A3, UGT2B15, LPL, S100A6, HNF4A, COQ3, ENPP2, ERCC3, TCEA3, SLC44A4, NPR2, CREM, HBB, ALPP, SEL1L, DNAJC9,
MGP, LSS, CITED2, SCAMP1, VASN, SEMA3B, DHCR7, UBE2C, FGA, SOD1, GGT1, ACADM, DMGDH, MYBBP1A, PTPN21, RPL41, HAO1, HSPE1, CSNK1E, POLR1B, SEC62, PELO, LACTB2, RHOB, EPHX1,
NRG1, CLDN22, AQP1, CCNE2, BCAT2, RPS24, DEFB1, RPA3, PGD, FKBP5, MT-ATP6, OAT, MGAT2, HGD, RPL13A, TPM1, ABCB1, NAT2, SQLE, NUCKS1, SLC2A2, PARD3, UCK2, XPO1, KRT13,
FETUB, TP53, HMOX1, IGFBP5, LRP5, TM4SF4, CRYM, MAPRE1, PASK, ATP6V1B2, PSME4, VAMP8, RAB30, COX6C, KIF1A, MBD1, ABLIM1, F13A1, CABLES1, DNAJA4, PPP1R3B, CALR, AEN, FTCD, ARRDC2,
MEST, DDX21, RGS2, TNFAIP3, LDHA, PKM, FGL1, RAD51, RRAS, NTRK3, CXCL1, MET, LEP, GPX2, APAF1, P2RX4, CST6, KLKB1, BLNK, ATP2A1, ANXA2, APEX1, NNMT, OLFM1, ATP5IF1,
RPL27A, FGL2, CTTN, EMP2, ABCC9, CDKN2D, CDC34, FABP1, TLR2, SLC7A11, PRDX1, TGFBR3, GSDME, CRK, GARS1, SERPINA6, GYS2, RPS27, RHOU, RAB14, PPP1R37, DNMT1, PTH1R, RRM2, ST3GAL1,
BHLHE41, EPS8, CCNB2, KRT14, G6PD, PTMS, EIF3B, MKNK2, NAT8, AFP, GM2A, COL3A1, CACNA1G, GPX3, HSPA1B, SLC39A10, AGXT, HNMT, HSPA5, PGK2, CHST13, ANKRD12, NT5DC2, COL1A1, LXN,
STAT2, MRC1, PDLIM1, SPON1, SGK1, VEGFA, PRDX4, ENTPD5, VTN, RB1, CNN3, CES1, FOXQ1, TFF1, XBP1, PCSK5, GAS1, DST, LY6E, ERCC5, C9, TRIB3, KRAS, GSTM1, TUBGCP2,
LEPR, CDCA5, CYB5B, LAMA3, BTG2, PNRC1, SMC2, IFIT2, PAFAH1B1, CHKA, PPIF, PARP1, JUP, PRMT1, ZBTB16, NSDHL, PCNA, KIFC1, PLSCR1, PA2G4, CCN5, PMAIP1, ESR2, MTUS1, MAP1S,
CXCL11, USP2, HIF1A, CAPG, TNFRSF21, EIF1B, CELA3B, PARD3B, ASB5, TIMP2, STAP1, EGR1, TOB1, TMPRSS2, RBBP4, ESR1, PDZK1, LUM, SPAG5, AHCY, TFF3, FBLN1, COL1A2, COL5A2, KYNU,
ROCK1, AKAP9, TTC4, SH2D2A, PEBP1, NRAS, RAD54L2, SCAMP4, SRFBP1, ZNF655, HMGA2, MLH1, CPE, ADH4, MAPK3, ACADL, CSNK2A1, GPER1, TALDO1, AKT1, MECP2, IL33, ADH1A, ZMAT3, SLC6A6,
NFIX, MVP, PDE6B, PAPSS2, CFH, DOHH, FBXW9, SEC16A, VOPP1, NR4A1, PAH, TNF, FMO3, N4BP3, NFAT5, MAPK1, ZFP36L1, MXD1, ALAS2, TFPI, NEDD4L, IFNGR1, IGFBP3, GMNN, NR2F2,
IL6, HSPD1, LTB, AK4, ECE1, AMPD3, SIRT1, GSTK1, COL6A1, ERP29, XPA, XRCC5, ARHGDIA, RNASE4, PLOD2, LYN, RTN4, CDCA8, CYTH2, CASKIN1, CYP2F1, ZCCHC14, LRP1, LAPTM4A, FOS,
KLHL24, RCAN1, PHLDA2, ALDOB, CSF1R, TUBB6, ABCG8, MAT2A, KRT10, DBP, MAT1A, DAB2, UBD, PPP1R3C, IFIT3, FHL2, EGLN3, ATP2B1, VMO1, VPS50, PIP4P2, ABCD1, ARL6, ACAT1, CRP,
IRS4, CISH, TRPC2, VNN1, ETS2, MKI67, WNT4, DNAJC3, YWHAZ, RASSF1, HSPA8, CYP4B1, TGIF1, RORA, RGS16, ZWINT, SLC27A2, PROM1, MTHFD2, RPSA, TMEM184B, POLR2H, GSR, NRIP1, GATA6,
SULT1A1, NREP, ASPM, APOA1, TOP2A, ATRX, BAD, PIR, ACOT1, KITLG, KPNA2, ABCC3, ALPG, MAF, LTA, F5, ACAT2, ADA, SLC38A2, ACP5, MAD2L1, RELA, A1CF, MSH6, UROC1,
CD74, CLIC2, SCGB2A2, RAB11FIP2, SIX3, LITAF, TKT, VWF, CBR3, NEDD9, ACTG1, CTSS, CFL1, EREG, GPAM, EPCAM, HSPB8, PRG2, STIP1, FMN1, HSD17B13, RNF170, TBC1D7, PDIA4, CTSC,
LIPC, FUT2, GTPBP3, NIPSNAP3A, RTN2, NFKB1, TMPRSS3, ANXA10, ASS1, CFB, RAD50, FADS1, CENPF, RAN, EMP1, ALDH1A1, ZIC2, NFKBIB, NTF3, ADAMTS1, SPHK1, AKAP17A, PRPF4, PPP1R16B, ANKRD29,
DUSP1, FAM89A, ETNK2, VEPH1, LOXL4, MED20, NCAM2, TAF13, STAM, MME, AKT2, TAT, TUBA1A, CBS, ACAA2, ABCC5, ABCG2, PLPP3, GPNMB, BCL2L1, DUSP5, GAS6, TBPL1, SKP2, PHC1,
XPO5, AMDHD2, FASN, DNAAF1, OLIG1, ZBTB2, KCNJ10, TUB, HOOK3, IGBP1, BRI3, MTA3, TNFSF10, NSD3, IL1R2, HSPB1, LDHB, SAT1, SESN2, MRPS2, GSTP1, CXCL10, GSTO1, JAG1, PHGDH,
KLF10, MCM3, FNDC1, RAB6B, BCL7C, BCAS1, S100A16, PMP22, GUSB, BUB1, MCM4, CYP17A1, ICAM1, HSD17B4, DPP4, DCN, DESI2, JAK1, MAPK9, ZFP37, CHRDL1, VCPIP1, B4GALNT1, TSPAN1, KYAT3,
SEC14L4, KLHL29, ATP11C
